microRNA set: negative regulation of cell differentiation involved in embryonic placenta development (GO:0060806)
Species: Rattus norvegicus
Database: miEAA, GO Annotations indirect mature

microRNAs (1):
- rno-miR-203a-3p
